# Megalocytic Interstitial Nephritis

Organism: Rattus norvegicus
Source: Rat Genome Database disease ontology annotations
Evidence codes: ISO sequence orthology

Genes annotated directly (1):
- Fan1 (FANCD2 and FANCI associated nuclease 1): ISO from CTD PMID:22772369

Identifier: DOID:9004652
Synonyms: Transplant megalocytic interstitial nephritis (type)
Parent terms: is a interstitial nephritis
